# hindlimb morphogenesis

Organism: Xenopus laevis
Source: Gene Ontology annotations
Aspect: biological process
Evidence codes: ISS sequence or structural similarity

The process in which the anatomical structures of the hindlimb are generated and organized.

Genes annotated directly (1):
- tfap2b.L (transcription factor AP-2 beta L homeolog): acts upstream of or within, ISS

Identifier: GO:0035137
Parent terms: is a limb morphogenesis
